microRNA set: ERBB2IP
Species: Homo sapiens
Database: miEAA, NPInter mature

microRNAs (96):
hsa-miR-372-3p hsa-miR-376a-5p hsa-miR-128-3p hsa-miR-3666 hsa-miR-4295 hsa-miR-454-3p hsa-miR-93-3p hsa-miR-3188 hsa-miR-29b-2-5p hsa-miR-520e-3p hsa-miR-548c-3p hsa-miR-524-3p hsa-miR-301a-3p hsa-miR-193b-3p hsa-miR-302d-3p hsa-miR-1284 hsa-miR-130a-3p hsa-miR-130b-3p hsa-miR-96-3p hsa-miR-1283 hsa-miR-551b-3p hsa-miR-583 hsa-miR-9-3p hsa-miR-1276 hsa-miR-519a-3p
hsa-miR-519b-3p hsa-miR-152-3p hsa-miR-616-3p hsa-miR-603 hsa-miR-520c-3p hsa-miR-218-1-3p hsa-miR-770-5p hsa-miR-219a-1-3p hsa-miR-590-3p hsa-miR-340-3p hsa-miR-527 hsa-miR-302a-3p hsa-miR-20b-3p hsa-miR-3120-3p hsa-miR-145-3p hsa-miR-1323 hsa-miR-193a-3p hsa-miR-548o-3p hsa-miR-374a-3p hsa-miR-548x-3p hsa-miR-629-3p hsa-miR-579-3p hsa-miR-101-3p hsa-miR-4311 hsa-miR-548a-3p
hsa-miR-382-3p hsa-miR-548f-3p hsa-miR-139-3p hsa-miR-16-2-3p hsa-miR-202-3p hsa-miR-3065-3p hsa-miR-519c-3p hsa-miR-625-3p hsa-miR-195-3p hsa-miR-1911-3p hsa-miR-3187-3p hsa-miR-183-3p hsa-miR-148a-3p hsa-miR-302c-3p hsa-miR-4282 hsa-miR-548e-3p hsa-miR-520b-3p hsa-miR-520a-3p hsa-miR-301b-3p hsa-miR-571 hsa-miR-3143 hsa-miR-519d-3p hsa-miR-526b-3p hsa-miR-302b-3p hsa-miR-600
hsa-miR-21-3p hsa-miR-32-3p hsa-miR-126-3p hsa-miR-100-3p hsa-miR-944 hsa-miR-196a-3p hsa-miR-518a-3p hsa-miR-373-3p hsa-miR-106b-3p hsa-miR-144-3p hsa-miR-1179 hsa-miR-3161 hsa-miR-520d-3p hsa-miR-148b-3p hsa-miR-545-3p hsa-miR-877-3p hsa-miR-452-3p hsa-miR-337-3p hsa-miR-1257 hsa-miR-384 hsa-miR-302e
